# Encephalocele

Organism: Homo sapiens
Source: Enrichr library Rare Diseases AutoRIF ARCHS4 Predictions
Set type: genes associated with a disease
Resource: https://amp.pharm.mssm.edu/geneshot/

Genes (200):
ABL1, ACACA, ACSS3, ADAMTS7, ADGB, ADGRA3, ADGRL2, AFDN, AJUBA, ALDH7A1, AMOTL1, APBB2, ARHGAP35, ARHGAP39, ARMC3, ASAP3, ATRN, BCAR1, CC2D2A, CCDC190, CCDC33, CCDC40, CD276, CDC42BPB, CDHR3,
CELSR1, CFAP100, CFAP43, CFAP45, CFAP46, CFAP52, CFAP65, CFAP70, CHST3, CIBAR2, CIMAP3, CKAP5, CLXN, CMTM4, CNOT12, COL27A1, COL4A5, CROCC, CTNNA1, CTNNB1, CTNND1, DAG1, DDB1, DENND2B, DLG5,
DNAAF1, DNAH10, DNAH12, DNAH2, DNAH3, DNAH5, DNAH6, DNAH7, DNAH9, DNAI1, DNAJC10, DNALI1, DOCK1, DOCK6, DRC1, DRC3, DST, DYNC2H1, DZIP1L, EFHC1, EHBP1, EMC1, EP400, EPHB4, EPHX1,
EVC, EXOC6B, FAM216B, FAM81B, FANK1, FERMT2, FGFR1, FHAD1, FKBP10, FKBP9, FRAS1, FSTL1, GLDC, GPT2, GTF3C1, HACD3, HDLBP, HERC2, HYDIN, ICMT, IFT140, IFT172, IGF2BP2, IGFBP2, JPT2,
KIAA1671, KIRREL1, LAMB1, LAMB2, LAMC1, LGR4, LRP6, LRRC71, MEGF8, MPDZ, MUC15, MYH10, MYORG, NAV2, NCKAP1, NDST1, NEO1, NINL, NWD1, NXN, OBSL1, ODAD1, ODAD2, PARD3, PARVA,
PIK3C2A, PLEKHA5, PLXNA1, PLXNB1, PLXNB2, POFUT2, PROS1, PRRC2B, PTK2, PTK7, PTPN13, PTPN14, PTPN21, PTPRF, PTPRG, PTPRK, PTPRM, PTPRS, PXDN, RAI14, RRBP1, RSPH1, RSPH4A, SASH1, SAXO2,
SELENON, SEPTIN10, SEPTIN2, SERPINH1, SH3BP4, SH3PXD2B, SHROOM3, SLC12A4, SLC22A23, SLC2A10, SLC39A14, SMO, SNTN, SNX33, SOX13, SPAG17, SPAG6, SPATA18, SPEF1, SPTBN1, TANC1, TBC1D16, TBC1D8, TCTN1, TEAD1,
TEAD2, TEAD3, TEKT1, TENM3, TICRR, TJP1, TMEM231, TPPP3, TRIO, TSKU, TTC29, UBFD1, UNC119B, URB1, USP22, VWA3A, VWA3B, WDR27, WDR90, WWC2, YAP1, YES1, ZBBX, ZC3H7B, ZMYND10
